microRNA set: CA6
Species: Homo sapiens
Database: miEAA, miRTarBase mature

microRNAs (33):
hsa-miR-5694, hsa-miR-6864-3p, hsa-miR-6736-5p, hsa-miR-593-5p, hsa-miR-4797-5p, hsa-miR-6499-3p, hsa-miR-6720-5p, hsa-miR-6742-3p, hsa-miR-6512-3p, hsa-miR-4755-3p, hsa-miR-4433a-3p, hsa-miR-3672, hsa-miR-5586-3p, hsa-miR-1262, hsa-miR-1972, hsa-miR-873-3p, hsa-miR-661, hsa-miR-4768-3p, hsa-miR-542-3p, hsa-miR-455-3p, hsa-miR-6500-3p, hsa-miR-4786-5p, hsa-miR-4701-3p, hsa-miR-6776-5p, hsa-miR-6516-5p,
hsa-miR-4252, hsa-miR-3614-5p, hsa-miR-6807-3p, hsa-miR-6849-3p, hsa-miR-759, hsa-miR-6807-5p, hsa-miR-217-5p, hsa-miR-20a-3p
